Organism: Homo sapiens
Source: Harmonizome dataset GeneRIF Biological Term Annotations
Set type: biological term
Association: gene-biological term associations from literature-supported statements describing functions of genes
Measurement: association by literature curation

Genes (10):
BRCA1, TGFBI, AREG, OFD1, APP, CCNT1, HTT, GP2, TAP2, ACTG1

Set: build
